microRNA set: mir-9791
Organism: Sus scrofa
Source: miEAA, miRBase Family precursor

microRNAs (2):
- ssc-mir-9791-1
- ssc-mir-9791-2
